microRNA family: miR-122-5p (seed GGAGUGU)
Species: Homo sapiens
Database: TargetScanHuman 8.0
Description: Members: hsa-miR-122-5p UGGAGUGUGACAAUGGUGUUUG
Method: default predictions from seed matches in 3' UTRs; a lower score predicts stronger repression

Cumulative weighted context++ score -0.4 or lower (33):
- DUSP4 (dual specificity phosphatase 4)
- ZNF827 (zinc finger protein 827)
- TBR1 (T-box brain transcription factor 1)
- RFXAP (regulatory factor X associated protein)
- MASP1 (MBL associated serine protease 1)
- CCAR1 (cell division cycle and apoptosis regulator 1)
- RBP5 (retinol binding protein 5)
- NICN1 (nicolin 1, tubulin polyglutamylase complex subunit)
- ALDOA (aldolase, fructose-bisphosphate A)
- PLEKHB2 (pleckstrin homology domain containing B2)
- RIMS1 (regulating synaptic membrane exocytosis 1)
- SLC52A2 (solute carrier family 52 member 2)
- PDK4 (pyruvate dehydrogenase kinase 4)
- ADGRB2 (adhesion G protein-coupled receptor B2)
- AC002451.1
- CCNG1 (cyclin G1)
- SLC7A1 (solute carrier family 7 member 1)
- PIGS (phosphatidylinositol glycan anchor biosynthesis class S)
- SLC1A5 (solute carrier family 1 member 5)
- G6PC3 (glucose-6-phosphatase catalytic subunit 3)
- P4HA1 (prolyl 4-hydroxylase subunit alpha 1)
- FUNDC2 (FUN14 domain containing 2)
- CD320 (CD320 molecule)
- ST6GALNAC4 (ST6 N-acetylgalactosaminide alpha-2,6-sialyltransferase 4)
- FOXK2 (forkhead box K2)
- CLIC4 (CLIC family member 4)
- PRKRA (protein activator of interferon induced protein kinase EIF2AK2)
- CLIC1 (CLIC family member 1)
- SLC25A34 (solute carrier family 25 member 34)
- CTDNEP1 (CTD nuclear envelope phosphatase 1)
- NPEPPS (aminopeptidase puromycin sensitive)
- MICU3 (mitochondrial calcium uptake 3)
- EPO (erythropoietin)

Score from -0.4 to -0.2 (64):
- AC137932.1
- ADSS2 (adenylosuccinate synthase 2)
- ANKRD13C (ankyrin repeat domain 13C)
- ARFGEF1 (ARF guanine nucleotide exchange factor 1)
- ARL2 (ARF like GTPase 2)
- BCAT2 (branched chain amino acid transaminase 2)
- BRPF1 (bromodomain and PHD finger containing 1)
- CALM3 (calmodulin 3)
- CANX (calnexin)
- CCDC97 (coiled-coil domain containing 97)
- CCNYL1 (cyclin Y like 1)
- CFAP97D1 (CFAP97 domain containing 1)
- CHMP3 (charged multivesicular body protein 3)
- CLIC5 (CLIC family member 5)
- CPEB1 (cytoplasmic polyadenylation element binding protein 1)
- CS (citrate synthase)
- CTNND2 (catenin delta 2)
- DENND2C (DENN domain containing 2C)
- DUSP2 (dual specificity phosphatase 2)
- FKBP5 (FKBP prolyl isomerase 5)
- FOXP2 (forkhead box P2)
- GALNTL6 (polypeptide N-acetylgalactosaminyltransferase like 6)
- GCNT4 (glucosaminyl (N-acetyl) transferase 4)
- GRAMD2B (GRAM domain containing 2B)
- GRHL2 (grainyhead like transcription factor 2)
- HECTD3 (HECT domain E3 ubiquitin protein ligase 3)
- HNRNPU (heterogeneous nuclear ribonucleoprotein U)
- IGSF5 (immunoglobulin superfamily member 5)
- KAT2A (lysine acetyltransferase 2A)
- KCNJ13 (potassium inwardly rectifying channel subfamily J member 13)
- KIF5B (kinesin family member 5B)
- KLHL18 (kelch like family member 18)
- MAF1 (MAF1 negative regulator of RNA polymerase III)
- MEIS2 (Meis homeobox 2)
- MIPOL1 (mirror-image polydactyly 1)
- MMGT1 (membrane magnesium transporter 1)
- NOD2 (nucleotide binding oligomerization domain containing 2)
- NOL4L (nucleolar protein 4 like)
- NPAS3 (neuronal PAS domain protein 3)
- NT5C3A (5'-nucleotidase, cytosolic IIIA)
- OCLN (occludin)
- PEG10 (paternally expressed 10)
- PIP4K2A (phosphatidylinositol-5-phosphate 4-kinase type 2 alpha)
- PLAG1 (PLAG1 zinc finger)
- PLXNA2 (plexin A2)
- POGLUT3 (protein O-glucosyltransferase 3)
- RNF103-CHMP3 (RNF103-CHMP3 readthrough)
- RP11-181C3.1
- SLC13A5 (solute carrier family 13 member 5)
- SLC25A29 (solute carrier family 25 member 29)
- SLC25A51 (solute carrier family 25 member 51)
- SLC39A8 (solute carrier family 39 member 8)
- SLC41A1 (solute carrier family 41 member 1)
- SMARCD1 (SWI/SNF related BAF chromatin remodeling complex subunit D1)
- SORT1 (sortilin 1)
- SPRY2 (sprouty RTK signaling antagonist 2)
- SSR2 (signal sequence receptor subunit 2)
- STX16 (syntaxin 16)
- SUCLA2 (succinate-CoA ligase ADP-forming subunit beta)
- TBC1D10B (TBC1 domain family member 10B)
- TBC1D22B (TBC1 domain family member 22B)
- TEAD3 (TEA domain transcription factor 3)
- UBE2G1 (ubiquitin conjugating enzyme E2 G1)
- ZNF668 (zinc finger protein 668)

Score weaker than -0.2, or not scored (129):
- ACP1 (acid phosphatase 1)
- ADAM10 (ADAM metallopeptidase domain 10)
- AGO1 (argonaute RISC component 1)
- AKAP10 (A-kinase anchoring protein 10)
- ANKIB1 (ankyrin repeat and IBR domain containing 1)
- ARHGAP32 (Rho GTPase activating protein 32)
- ATP6V1H (ATPase H+ transporting V1 subunit H)
- BACH2 (BACH transcriptional regulator 2)
- BEST1 (bestrophin 1)
- BHLHE41 (basic helix-loop-helix family member e41)
- BOD1L2 (biorientation of chromosomes in cell division 1 like 2)
- BRWD1 (bromodomain and WD repeat domain containing 1)
- C18orf32 (chromosome 18 open reading frame 32)
- CADM2 (cell adhesion molecule 2)
- CALCOCO1 (calcium binding and coiled-coil domain 1)
- CBL (Cbl proto-oncogene)
- CCDC6 (coiled-coil domain containing 6)
- CCDC9 (coiled-coil domain containing 9)
- CDC25A (cell division cycle 25A)
- CDC42BPB (CDC42 binding protein kinase beta)
- CLCN6 (Cl-/H+ antiporter 6)
- CREB1 (cAMP responsive element binding protein 1)
- CRY2 (cryptochrome circadian regulator 2)
- CTDSPL (CTD small phosphatase like)
- CTDSPL2 (CTD small phosphatase like 2)
- DAND5 (DAN domain BMP antagonist family member 5)
- DDR2 (discoidin domain receptor tyrosine kinase 2)
- DEDD (death effector domain containing)
- DICER1 (dicer 1, ribonuclease III)
- DLAT (dihydrolipoamide S-acetyltransferase)
- DLG2 (discs large MAGUK scaffold protein 2)
- DR1 (down-regulator of transcription 1)
- ECE2 (endothelin converting enzyme 2)
- EGLN3 (egl-9 family hypoxia inducible factor 3)
- ERBB4 (erb-b2 receptor tyrosine kinase 4)
- ESR1 (estrogen receptor 1)
- EVC (EvC ciliary complex subunit 1)
- FGF1 (fibroblast growth factor 1)
- FOXO3 (forkhead box O3)
- FOXP1 (forkhead box P1)
- FUT8 (fucosyltransferase 8)
- G3BP2 (G3BP stress granule assembly factor 2)
- G6PC1 (glucose-6-phosphatase catalytic subunit 1)
- GALNT1 (polypeptide N-acetylgalactosaminyltransferase 1)
- GATAD2B (GATA zinc finger domain containing 2B)
- GIT1 (GIT ArfGAP 1)
- GNPDA1 (glucosamine-6-phosphate deaminase 1)
- GPR107 (G protein-coupled receptor 107)
- GREM2 (gremlin 2, DAN family BMP antagonist)
- H1-0 (H1.0 linker histone)
- HHIP (hedgehog interacting protein)
- HIF3A (hypoxia inducible factor 3 subunit alpha)
- IHH (Indian hedgehog signaling molecule)
- IL18BP (interleukin 18 binding protein)
- IL1RN (interleukin 1 receptor antagonist)
- KDM2A (lysine demethylase 2A)
- LAMC1 (laminin subunit gamma 1)
- LARP4B (La ribonucleoprotein 4B)
- LMNB2 (lamin B2)
- LNPEP (leucyl and cystinyl aminopeptidase)
- LRATD1 (LRAT domain containing 1)
- LRP10 (LDL receptor related protein 10)
- LRRC14 (leucine rich repeat containing 14)
- LUZP1 (leucine zipper protein 1)
- MBNL1 (muscleblind like splicing regulator 1)
- MEF2D (myocyte enhancer factor 2D)
- MGAT5 (alpha-1,6-mannosylglycoprotein 6-beta-N-acetylglucosaminyltransferase)
- MLLT1 (MLLT1 super elongation complex subunit)
- MOSPD1 (motile sperm domain containing 1)
- MRPL3 (mitochondrial ribosomal protein L3)
- MRRF (mitochondrial ribosome recycling factor)
- MYO9A (myosin IXA)
- NAA50 (N-alpha-acetyltransferase 50, NatE catalytic subunit)
- NDRG3 (NDRG family member 3)
- NEGR1 (neuronal growth regulator 1)
- NFAT5 (nuclear factor of activated T cells 5)
- NHSL2 (NHS like 2)
- NIT1 (nitrilase 1)
- NOCT (nocturnin)
- NSD3 (nuclear receptor binding SET domain protein 3)
- OTUD7B (OTU deubiquitinase 7B)
- PAK3 (p21 (RAC1) activated kinase 3)
- PCDH7 (protocadherin 7)
- PDE7A (phosphodiesterase 7A)
- PIGV (phosphatidylinositol glycan anchor biosynthesis class V)
- PITX2 (paired like homeodomain 2)
- PKM (pyruvate kinase M1/2)
- PLEKHO1 (pleckstrin homology domain containing O1)
- POLR3D (RNA polymerase III subunit D)
- POMT2 (protein O-mannosyltransferase 2)
- PTPRB (protein tyrosine phosphatase receptor type B)
- PXMP4 (peroxisomal membrane protein 4)
- RAD21 (RAD21 cohesin complex component)
- RALY (RALY heterogeneous nuclear ribonucleoprotein)
- RAP1GAP2 (RAP1 GTPase activating protein 2)
- RASSF5 (Ras association domain family member 5)
- RBM47 (RNA binding motif protein 47)
- RGMA (repulsive guidance molecule BMP co-receptor a)
- RIMKLA (ribosomal modification protein rimK like family member A)
- RPL17-C18orf32 (RPL17-C18orf32 readthrough)
- RRAGC (Ras related GTP binding C)
- SATB1 (SATB homeobox 1)
- SERP1 (stress associated endoplasmic reticulum protein 1)
- SESN2 (sestrin 2)
- SLC12A6 (solute carrier family 12 member 6)
- SLC29A4 (solute carrier family 29 member 4)
- SLC35A4 (solute carrier family 35 member A4)
- SLC4A8 (solute carrier family 4 member 8)
- SLC9A6 (solute carrier family 9 member A6)
- SMYD4 (SET and MYND domain containing 4)
- SNX13 (sorting nexin 13)
- SORCS1 (sortilin related VPS10 domain containing receptor 1)
- SOX6 (SRY-box transcription factor 6)
- SP2 (Sp2 transcription factor)
- SPOCK2 (SPARC (osteonectin), cwcv and kazal like domains proteoglycan 2)
- STK24 (serine/threonine kinase 24)
- STN1 (STN1 subunit of CST complex)
- STRN (striatin)
- SUSD6 (sushi domain containing 6)
- TFDP2 (transcription factor Dp-2)
- TFE3 (transcription factor binding to IGHM enhancer 3)
- TP53 (tumor protein p53)
- USP46 (ubiquitin specific peptidase 46)
- USP53 (ubiquitin specific peptidase 53)
- VAMP3 (vesicle associated membrane protein 3)
- WDR55 (WD repeat domain 55)
- XIAP (X-linked inhibitor of apoptosis)
- ZBTB41 (zinc finger and BTB domain containing 41)
- ZNF703 (zinc finger protein 703)
